Organism: Homo sapiens
Source: miEAA, GO Annotations mature

microRNAs (1):
hsa-miR-25-3p

microRNA set: negative regulation of cardiac muscle tissue growth (GO:0055022)
